# ddSAFit2

Organism: Homo sapiens
Source: Probes & Drugs

Targets (5):
- SLC6A3 (solute carrier family 6 member 3): biochemical pActivity 5.66
- SIGMAR1 (sigma receptor chaperone 1): biochemical pActivity 5.54
- HTR1D (5-hydroxytryptamine receptor 1D): biochemical pActivity 5.5
- HRH2 (histamine receptor H2): biochemical pActivity 5.55
- TMEM97 (transmembrane protein 97): biochemical pActivity 6.39
